Structure: Rh6 photoreceptor of Bolwig organ
Species: Drosophila melanogaster
Database: Alliance of Genome Resources curated wild-type expression
Description: Photoreceptor cell of the larval Bolwig organ that expresses the green-absorbing opsin Rh6. It follows the Bolwig nerve and terminates in the distal larval optic neuropil, where it outputs mainly onto visual local interneurons (Larderet et al., 2017). It dies by programmed cell death during pupal development (Jean-Guillaume and Kumar, 2022). There are approximately 8 of these per Bolwig organ (Hartenstein et al., 2019; Jean-Guillaume and Kumar, 2022). Their somas are clustered anterodorsal to those of the Rh5 photoreceptors (Hartenstein et al., 2019).
Identifier: FBbt:00100112
Synonyms: Bolwig organ Rh6-PRC; Rh6 photoreceptor of Bolwig's organ; Rh6-expressing photoreceptor of Bolwig organ
Parent terms: is a photoreceptor cell of Bolwig organ

Genes expressed here (5):
- ChAT (Choline acetyltransferase): (larval stage, immunohistochemistry) PMID:21525293; (larval stage, in situ reporter) PMID:21525293
- Rh6 (Rhodopsin 6): (embryonic stage 16, immunohistochemistry) PMID:17785526; (larval stage, in situ reporter) PMID:21525293; 4 more
- svp (seven up): (larval stage, immunohistochemistry) PMID:17785526
- trp (transient receptor potential): (third instar larval stage, in situ reporter) PMID:21931740
- trpl (transient receptor potential-like): (third instar larval stage, in situ reporter) PMID:21931740
